Organism: Caenorhabditis elegans
Source: WormEnrichr library GO Biological Process 2018
Set type: genes annotated to a Gene Ontology biological process

Genes (9):
- daf-2 (Insulin-like receptor subunit beta;Protein kinase domain-containing protein;receptor protein-tyrosine kinase)
- daf-22 (Non-specific lipid-transfer protein-like 2)
- daf-25 (Dauer abnormal formation protein 25)
- daf-31 (N-alpha-acetyltransferase daf-31)
- hcf-1 (Host cell factor homolog hcf-1)
- hlh-13 (Helix-loop-helix protein 13)
- lag-1 (Suppressor of hairless protein homolog)
- lin-12 (lin-12/Notch intracellular domain)
- nuo-1 (NADH dehydrogenase)

Gene list: dauer exit (GO:0043054)
